microRNA set: Keratinocytes
Species: Mus musculus
Database: miEAA, miRWalk Organs mature

microRNAs (1):
mmu-miR-31-5p
